Organism: Homo sapiens
Source: Rat Genome Database disease ontology annotations
Evidence codes: IAGP association of genotype and phenotype

Genes annotated directly (3):
- DNAH1 (dynein axonemal heavy chain 1): IAGP from ClinVar; IAGP from OMIM; IAGP from ClinVar PMID:16199547; 4 more
- DNAH3 (dynein axonemal heavy chain 3): IAGP from ClinVar PMID:32017041
- STK36 (serine/threonine kinase 36): IAGP from ClinVar PMID:25741868

Disease: spermatogenic failure 18
A spermatogenic failure that is characterized by sperm flagellar morphological abnormalities that has material basis in homozygous or compound heterozygous mutation in the DNAH1 gene on chromosome 3p21.
Identifier: DOID:0070165
Synonyms: SPGF18
Parent terms: is a autosomal recessive disease; is a spermatogenic failure
